Organism: Drosophila melanogaster
Source: FlyBase phenotype annotations (phenotypic class, or the anatomical structure affected)

Genes whose perturbation gives this phenotype (2):
- DAAM (Dishevelled Associated Activator of Morphogenesis): DAAM<Ex68> (larval stage) PMID:29487108
- side (sidestep): side<D609> PMID:11301002

Further genes annotated to more specific terms (1):
- Sema2a (Semaphorin 2a)

Phenotype: larval A1-7-innervating VL3/4 motor neuron
RP3 motor neuron that innervates the internal ventral longitudinal muscles 3 and 4 of A1-7. Its dendritic arborization occupies the intermediate domain of the ventral nerve cord neuropil. It exits the ventral nerve cord via the anterior root of the intersegmental nerve fasciculating with the ISNb nerve branch. Its soma is located in the segment anterior to the muscle it innervates (Landgraf et al., 1997). These neurons (at least in T3-A3 neuromeres) die during metamorphosis (Banerjee et al., 2016).
Identifier: FBbt:00002215
Parent terms: is a abdominal segment motor neuron; is a lineage NB3-1 primary motor neuron; is a type Ib motor neuron; is a larval internal muscle motor neuron; is a larval lateral A1-7-innervating ISN motor neuron
Child terms with annotated genes: larval VL3/4 motor neuron of metathoracic neuromere (1)
